# ZNF764 (zinc finger protein 764)

Organism: Homo sapiens
Source: ChEA3 tissue library, upper GI
Content: genes co-expressed with the factor in samples of this tissue

Co-expressed genes (300):
RPL12P13, BMP3, ELOVL4, CDNF, SPINK1, AC026271.5, KRT18P61, CYCSP4, NECAP1, ZNF883, TRBV7-1, GAPDHP66, RP11-640N20.8, RP11-690D19.1, HTR5BP, RPS12P27, OR52A1, AC073109.2, CELA2B, ARL14, RP11-118B18.3, LDHAP5, RP11-512G4.1, CHST13, UQCRFS1P2,
PCMTD1P7, DDX43P2, CPA6, RPSAP66, LRRC31, CLDN6, C16orf89, CLSTN3, HILPDA, MTHFS, PTCHD3P2, RP11-131J4.12, PSG11, RP11-296E7.1, CYP2C19, SHBG, FOXB1, AC017081.2, RP11-814E24.3, SP9, RP11-730B22.1, TSHR, CROCCP5, GCNT1P1, AP000436.4,
AC254944.1, VN1R85P, RP11-152F13.10, RASSF7, AP000797.1, PTP4A2P2, TMEM92, GALNT3, EIF4A2P2, MSMB, RP11-235E17.5, PPIAL4D, CYSTM1, BCL2L15, RP11-38C17.1, FOXA2, RP11-459A10.1, PHLDA2, RP11-498M14.1, C16orf82, HNRNPCP8, UPK1B, GCNT1, GATA6, LGALS2,
RP11-564D11.3, SVOPL, TSTD1, GSTA1, HPDL, MRPL39, PCDHA9, CCDC92, TEX29, RHOH, AGR2, NOAZFP, GDF15, FOXA1, ADAD1, PNMA3, KRT10-AS1, SPX, ZNF33B, CHMP4C, ETNPPL, RAD51AP1P1, CARNS1, BNIP3, RPL7P11,
AKNAD1, CREB3L3, SLC29A2, PIGG, TCF15, RIPPLY2, KRTAP4-1, MFSD8, RNF183, AGPAT5, GP5, MAGEE1, IHH, H2AC18, EGLN3, EPCAM, FLRT3, RGS4, NIT1, PLAC8, TRIM24, AC004967.7, CTD-2036J7.1, SLC38A4, GMNN,
TRAPPC3, AMZ1, GOLGA6L10, TAF1A, CTD-2158P22.1, PPARG, CCKBR, RNF223, GATA4, ZNF549, ZNF324, CLDN12, VSIG2, CDC42EP1, NSMCE4A, FTLP14, ATP6V0B, ACP1, CCDC160, RP11-534L20.4, MST1P2, MAP6, AAMP, CTC-543D15.1, C1orf53,
TOX3, CES1P1, CBLB, MAD1L1, ANXA10, DDOST, NR0B2, FXYD3, AC006026.1, GATA5, SLC39A4, RP11-321N4.5, FAR1, SERPINA4, TMPRSS11F, ERCC8, SLC36A4, GDPD2, NICOL1, RPL29P33, TWIST1, HAVCR1, ODAPH, FAM228A, RBBP6,
ABHD12, RP11-638I8.1, RP11-1267H10.4, ECI2, TYSND1, CTC-493P15.2, RPL5P30, ARMCX6, CEACAM8, PLGRKT, NDUFB9, AFM, PIANP, RPS7P5, TRUB2, HNRNPA3P11, NOP10, CFAP58, AC005251.3, MIF, AMER2, RAB3C, DMKN, AC006445.7, RDH5,
KCNN1, SLC6A19, SLC9A5, UPF3B, TSSK4, GARIN5A, CYP2W1, E2F6, ERMARD, CD8A, OBSCN-AS1, VWA5A, GLRA1, EDN2, TPTE2, ZNF14, DDTL, AC092570.3, CACNG3, RNF128, MGST1, SLC26A1, ELOBP2, COMMD9, RPL19P21,
BKGD, ERVFRD-1, TNFRSF11B, ERICH5, RPL37A, ELF3, COX17, RP11-112J1.1, AC016700.6, ASPHD1, TUSC3, ENPP5, TOMM5, CTBS, NCOA2, RP11-326A19.5, SCGB1A1, HNF1A, GLS2, HOGA1, PIGW, DPM2, ATP5PO, TXNDC12, P2RY8,
H2BC19P, FAM9A, PRR15, CIAO2B, FXN, TARDBP, SULT1E1, FKBP1B, MAGED4B, RP11-597D13.7, LRFN2, FAM180B, RABEP1, OSBPL7, STX19, XKR5, UBE2K, PPP1CA, AGR3, HSH2D, PYM1, RPL7P59, PGP, C8orf74, SPDEF,
PHKG1, SELENOW, RPS26P13, ERLIN1, DCDC2, TADA2A, CGN, RP11-424C20.2, DUSP9, SLC6A12, PHYHD1, CTD-2583A14.11, ZNF266, STYK1, ADA, TMEM59, NTNG2, DBNDD1, SAMD7, NDUFA7, MCTS1, PIGZ, PLEKHD1, PRELID2, RNF44
